Phenotype: increased microtubule depolymerization at cell side
Species: Schizosaccharomyces pombe
Database: PomBase single-locus phenotype annotations
Description: A cell phenotype observed in the vegetative growth phase of the life cycle in which the removal of tubulin dimers from a microtubule occurs to a greater extent than normal in the lateral part of the cell.
Identifier: FYPO:0006105
Synonyms: increased microtubule depolymerisation at cell side; increased microtubule depolymerization at cell side during vegetative growth; increased microtubule depolymerization at lateral part of cell
Parent terms: is a abnormal microtubule depolymerization during vegetative growth

Genes whose perturbation gives this phenotype (1):
- pka1 (cAMP-dependent protein kinase catalytic subunit Pka1): pka1+ (wild_type, Overexpression, microscopy) PMID:26443240
